Gene list: phosphatases
Species: Homo sapiens
Database: Harmonizome dataset GeneRIF Biological Term Annotations
Set type: biological term
Association: gene-biological term associations from literature-supported statements describing functions of genes
Measurement: association by literature curation

Genes (129):
- PPM1E (protein phosphatase, Mg2+/Mn2+ dependent 1E)
- NDEL1 (nudE neurodevelopment protein 1 like 1)
- PPM1D (protein phosphatase, Mg2+/Mn2+ dependent 1D)
- CFL1 (cofilin 1)
- PPM1K (protein phosphatase, Mg2+/Mn2+ dependent 1K)
- AKT1 (AKT serine/threonine kinase 1)
- ENSA (endosulfine alpha)
- PTPN5 (protein tyrosine phosphatase non-receptor type 5)
- PTPRN2 (protein tyrosine phosphatase receptor type N2)
- DPYSL2 (dihydropyrimidinase like 2)
- VIM (vimentin)
- RXRA (retinoid X receptor alpha)
- MTOR (mechanistic target of rapamycin kinase)
- SMAD3 (SMAD family member 3)
- DUSP23 (dual specificity phosphatase 23)
- PEG3 (paternally expressed 3)
- PTP4A3 (protein tyrosine phosphatase 4A3)
- DUOX2 (dual oxidase 2)
- MTM1 (myotubularin 1)
- NCOA3 (nuclear receptor coactivator 3)
- PTPN11 (protein tyrosine phosphatase non-receptor type 11)
- ITGB3 (integrin subunit beta 3)
- EGFR (epidermal growth factor receptor)
- SIGLEC7 (sialic acid binding Ig like lectin 7)
- PTP4A2 (protein tyrosine phosphatase 4A2)
- FOXO3 (forkhead box O3)
- FLT3 (fms related receptor tyrosine kinase 3)
- SMAD2 (SMAD family member 2)
- OGT (O-linked N-acetylglucosamine (GlcNAc) transferase)
- HSPB2 (heat shock protein family B (small) member 2)
- MASTL (microtubule associated serine/threonine kinase like)
- MTMR4 (myotubularin related protein 4)
- IGF1 (insulin like growth factor 1)
- RASGRF1 (Ras protein specific guanine nucleotide releasing factor 1)
- DUSP6 (dual specificity phosphatase 6)
- NUMA1 (nuclear mitotic apparatus protein 1)
- PPP1CC (protein phosphatase 1 catalytic subunit gamma)
- ACP3 (acid phosphatase 3)
- TNF (tumor necrosis factor)
- PIK3C3 (phosphatidylinositol 3-kinase catalytic subunit type 3)
- DUSP15 (dual specificity phosphatase 15)
- IK (IK cytokine)
- MAPT (microtubule associated protein tau)
- DCBLD2 (discoidin, CUB and LCCL domain containing 2)
- LST1 (leukocyte specific transcript 1)
- PPP6C (protein phosphatase 6 catalytic subunit)
- PTPRD (protein tyrosine phosphatase receptor type D)
- JUN (Jun proto-oncogene, AP-1 transcription factor subunit)
- AURKA (aurora kinase A)
- PPP5C (protein phosphatase 5 catalytic subunit)
- MAPK15 (mitogen-activated protein kinase 15)
- NOX4 (NADPH oxidase 4)
- PIK3CG (phosphatidylinositol-4,5-bisphosphate 3-kinase catalytic subunit gamma)
- CDK1 (cyclin dependent kinase 1)
- PPP1CA (protein phosphatase 1 catalytic subunit alpha)
- CDC25B (cell division cycle 25B)
- PPEF2 (protein phosphatase with EF-hand domain 2)
- CAV1 (caveolin 1)
- TNFSF10 (TNF superfamily member 10)
- PTEN (phosphatase and tensin homolog)
- STAR (steroidogenic acute regulatory protein)
- SLC11A1 (solute carrier family 11 member 1)
- PPP1CB (protein phosphatase 1 catalytic subunit beta)
- PPP2CA (protein phosphatase 2 catalytic subunit alpha)
- PPM1F (protein phosphatase, Mg2+/Mn2+ dependent 1F)
- ITGA2B (integrin subunit alpha 2b)
- XIAP (X-linked inhibitor of apoptosis)
- YWHAQ (tyrosine 3-monooxygenase/tryptophan 5-monooxygenase activation protein theta)
- ADRB2 (adrenoceptor beta 2)
- PTPRR (protein tyrosine phosphatase receptor type R)
- TRHR (thyrotropin releasing hormone receptor)
- PRKG1 (protein kinase cGMP-dependent 1)
- TPTE2 (transmembrane phosphoinositide 3-phosphatase and tensin homolog 2)
- ABCA1 (ATP binding cassette subfamily A member 1)
- MAP3K5 (mitogen-activated protein kinase kinase kinase 5)
- MTMR1 (myotubularin related protein 1)
- CYP17A1 (cytochrome P450 family 17 subfamily A member 1)
- CDC25A (cell division cycle 25A)
- NFAT5 (nuclear factor of activated T cells 5)
- MAPK3 (mitogen-activated protein kinase 3)
- CDC14B (cell division cycle 14B)
- LHCGR (luteinizing hormone/choriogonadotropin receptor)
- PTPA (protein phosphatase 2 phosphatase activator)
- PTPRF (protein tyrosine phosphatase receptor type F)
- GLRA1 (glycine receptor alpha 1)
- PIKFYVE (phosphoinositide kinase, FYVE-type zinc finger containing)
- CHEK2 (checkpoint kinase 2)
- CFTR (CF transmembrane conductance regulator)
- VCP (valosin containing protein)
- CACNA1H (calcium voltage-gated channel subunit alpha1 H)
- MTMR2 (myotubularin related protein 2)
- AKAP12 (A-kinase anchoring protein 12)
- RB1 (RB transcriptional corepressor 1)
- RANBP3 (RAN binding protein 3)
- CDK5 (cyclin dependent kinase 5)
- DUSP10 (dual specificity phosphatase 10)
- STK4 (serine/threonine kinase 4)
- PTPN6 (protein tyrosine phosphatase non-receptor type 6)
- IGBP1 (immunoglobulin binding protein 1)
- SOCS1 (suppressor of cytokine signaling 1)
- DUSP1 (dual specificity phosphatase 1)
- PTPN1 (protein tyrosine phosphatase non-receptor type 1)
- SLC39A7 (solute carrier family 39 member 7)
- STK3 (serine/threonine kinase 3)
- NOS2 (nitric oxide synthase 2)
- CDC25C (cell division cycle 25C)
- PPP2R1B (protein phosphatase 2 scaffold subunit Abeta)
- MTMR3 (myotubularin related protein 3)
- MAPK1 (mitogen-activated protein kinase 1)
- RIGI (RNA sensor RIG-I)
- ETS2 (ETS proto-oncogene 2, transcription factor)
- CDC14A (cell division cycle 14A)
- MMP9 (matrix metallopeptidase 9)
- CCNB1 (cyclin B1)
- DFFB (DNA fragmentation factor subunit beta)
- DUSP16 (dual specificity phosphatase 16)
- DUOX1 (dual oxidase 1)
- PTP4A1 (protein tyrosine phosphatase 4A1)
- DUSP5 (dual specificity phosphatase 5)
- JAK2 (Janus kinase 2)
- IFIH1 (interferon induced with helicase C domain 1)
- SIGLEC9 (sialic acid binding Ig like lectin 9)
- OSBP (oxysterol binding protein)
- MAPK14 (mitogen-activated protein kinase 14)
- PTPRS (protein tyrosine phosphatase receptor type S)
- PLAA (phospholipase A2 activating protein)
- PRKCA (protein kinase C alpha)
- PTPN7 (protein tyrosine phosphatase non-receptor type 7)
- RCAN1 (regulator of calcineurin 1)
